Organism: Homo sapiens
Source: PanelApp Australia gene panels (green: diagnostic grade; amber: borderline; red: low evidence)

Genes on the panel (141):
- LOX (lysyl oxidase): green, (monoallelic; Aortic aneurysm, familial thoracic 10, MIM# 617168) PMID:30071989 PMID:26838787
- TGFB3 (transforming growth factor beta 3): green, (monoallelic; Loeys-Dietz syndrome 5, MIM# 615582)
- HRG (histidine rich glycoprotein): green, (monoallelic; Thrombophilia 11 due to HRG deficiency, MIM# 613116) PMID:8236132 PMID:11057869
- ANKRD26 (ankyrin repeat domain 26): green, (monoallelic; Thrombocytopaenia 2, MIM#	188000) PMID:21211618
- CFB (complement factor B): green, (monoallelic; {Hemolytic uremic syndrome, atypical, susceptibility to, 4}, MIM#	612924)
- STIM1 (stromal interaction molecule 1): green, (monoallelic; Stormorken syndrome, MIM#	185070)
- FYB1 (FYN binding protein 1): green, (biallelic; Thrombocytopenia 3, MIM#	273900) PMID:25516138 PMID:25876182
- FOXE3 (forkhead box E3): amber, (monoallelic; Aortic aneurysm, familial thoracic 11, susceptibility to, MIM# 617349) PMID:30071989
- GP6 (glycoprotein VI platelet): green, (biallelic; Bleeding disorder, platelet-type, 11, MIM# 614201; MONDO:0013623) PMID:19549989 PMID:19552682
- TBXA2R (thromboxane A2 receptor): amber, (monoallelic; {Bleeding disorder, platelet-type, 13, susceptibility to}, MIM# 614009) PMID:7929844 PMID:19828703
- GP1BB (glycoprotein Ib platelet subunit beta): green, (both monoallelic and biallelic; Bernard-Soulier syndrome, type B, MIM# 231200; Macrothrombocytopaenia) PMID:8703016 PMID:9116284
- SRC (SRC proto-oncogene, non-receptor tyrosine kinase): green, (monoallelic; Thrombocytopaenia 6, MIM#	616937) PMID:31204551 PMID:26936507
- WIPF1 (WAS/WASL interacting protein family member 1): green, (biallelic; Wiskott-Aldrich syndrome 2, MIM#	614493) PMID:27742395 PMID:11869681
- DIAPH1 (diaphanous related formin 1): green, (monoallelic; DIAPH1-related sensorineural hearing loss-thrombocytopenia syndrome, MONDO:0044635) PMID:26912466 PMID:27808407
- FBN2 (fibrillin 2): red, (monoallelic; Contractural arachnodactyly, congenital 121050; Macular degeneration, early-onset 616118)
- FGA (fibrinogen alpha chain): green, (both monoallelic and biallelic (but biallelic mutations cause a more severe disease form); Afibrinogenemia, congenital (MIM#202400)) PMID:31064749 PMID:17295221
- ITGA2B (integrin subunit alpha 2b): green, (both monoallelic and biallelic; Bleeding disorder, platelet-type, 16, MIM# 187800; MONDO:000855) PMID:1638023 PMID:21454453
- SLC2A10 (solute carrier family 2 member 10): green, (biallelic; Arterial tortuosity syndrome, MIM# 208050)
- PTPRJ (protein tyrosine phosphatase receptor type J): amber, (biallelic; Thrombocytopenia 10, MIM# 620484) PMID:30591527
- TUBA8 (tubulin alpha 8): amber, (monoallelic; Macrothrombocytopaenia, isolated, 2, autosomal dominant, MIM# 619840) PMID:34704371
- ABCG5 (ATP binding cassette subfamily G member 5): green, (biallelic; Sitosterolemia 2, MIM#	618666) PMID:32546081 PMID:23556150
- ARPC1B (actin related protein 2/3 complex subunit 1B): green, (biallelic; Immunodeficiency 71 with inflammatory disease and congenital thrombocytopenia, MIM#	617718) PMID:28368018 PMID:27965109
- MAT2A (methionine adenosyltransferase 2A): amber, (monoallelic; Thoracic aortic aneurysm) PMID:30071989 PMID:25557781
- SLC37A4 (solute carrier family 37 member 4): green, (monoallelic; Congenital disorder of glycosylation; liver dysfunction) PMID:33964207
- GATA1 (GATA binding protein 1): green, (x-linked; Thrombocytopenia, X-linked, with or without dyserythropoietic anemia, MIM#	300367)
- FBN1 (fibrillin 1): green, (monoallelic; Marfan syndrome, MIM# 154700)
- SLFN14 (schlafen family member 14): green, (monoallelic; Bleeding disorder, platelet-type, 20, MIM#	616913) PMID:26280575 PMID:26769223
- TUBB1 (tubulin beta 1 class VI): green, (monoallelic; Macrothrombocytopenia, autosomal dominant, TUBB1-related, MIM#	613112) PMID:32757236 PMID:31565851
- HPS6 (HPS6 biogenesis of lysosomal organelles complex 2 subunit 3): green, (biallelic; Hermansky-Pudlak syndrome 6, MIM# 614075; MONDO:0013558) PMID:12548288 PMID:17041891
- P2RY12 (purinergic receptor P2Y12): green, (both monoallelic and biallelic; Bleeding disorder, platelet-type, 8, MIM# 609821; MONDO:0012354) PMID:11196645 PMID:12578987
- COL5A2 (collagen type V alpha 2 chain): amber, (monoallelic; Ehlers-Danlos syndrome, classic type, 2, MIM# 130010)
- TGFB2 (transforming growth factor beta 2): green, (monoallelic; Loeys-Dietz syndrome 4, MIM# 614816)
- PROS1 (protein S): green, (both monoallelic and biallelic (but biallelic mutations cause a more severe disease form); Thrombophilia 5 due to protein S deficiency, autosomal dominant #612336; Thrombophilia 5 due to protein S deficiency, autosomal recessive #614514)
- VKORC1 (vitamin K epoxide reductase complex subunit 1): green, (biallelic; Vitamin K-dependent clotting factors, combined deficiency of, 2, MIM#	607473) PMID:14765194
- SMAD4 (SMAD family member 4): green, (monoallelic; Juvenile polyposis/hereditary hemorrhagic telangiectasia syndrome, MIM# 175050; Thoracic aortic aneurysm) PMID:30809044
- MYLK (myosin light chain kinase): green, (monoallelic; Aortic aneurysm, familial thoracic 7, MIM# 613780)
- PTGS1 (prostaglandin-endoperoxide synthase 1): amber, (biallelic; Platelet-type bleeding disorder 12 MONDO:0011588) PMID:32299908 PMID:11442478
- F12 (coagulation factor XII): green, (biallelic; Factor XII deficiency, MIM# 234000) PMID:8528215 PMID:10361128
- LMAN1 (lectin, mannose binding 1): green, (biallelic; Combined factor V and VIII deficiency, MIM# 227300; MONDO:0009206) PMID:9546392 PMID:16304051
- PIGA (phosphatidylinositol glycan anchor biosynthesis class A): red, (unknown; Paroxysmal nocturnal hemoglobinuria, somatic, MIM#	300818)
- AP3B1 (adaptor related protein complex 3 subunit beta 1): green, (biallelic; Hermansky-Pudlak syndrome 2, MIM# 608233; MONDO:0011997) PMID:10024875 PMID:11809908
- THPO (thrombopoietin): green, (both monoallelic and biallelic; Thrombocythemia 1, MIM# 187950; Thrombocytopenia 9, MIM# 620478) PMID:9425899 PMID:10583217
- MED12 (mediator complex subunit 12): green, (x-linked; Lujan-Fryns syndrome, MIM# 309520)
- F11 (coagulation factor XI): green, (both monoallelic and biallelic (but biallelic mutations cause a more severe disease form); Factor XI deficiency, autosomal dominant 612416; Factor XI deficiency, autosomal recessive, MIM#612416) PMID:18446632 PMID:15026311
- TBXAS1 (thromboxane A synthase 1): green, (biallelic; Ghosal hematodiaphyseal syndrome, MIM#	231095) PMID:18264100
- PTPN11 (protein tyrosine phosphatase non-receptor type 11): green, (monoallelic; Noonan syndrome 1, MIM#	163950)
- FLI1 (Fli-1 proto-oncogene, ETS transcription factor): green, (both monoallelic and biallelic; Bleeding disorder, platelet-type, 21, MIM#	617443) PMID:24100448 PMID:28255014
- ETV6 (ETS variant transcription factor 6): green, (monoallelic; Thrombocytopaenia 5, MIM#	616216) PMID:25581430 PMID:25807284
- SERPINC1 (serpin family C member 1): green, (both monoallelic and biallelic (but biallelic mutations cause a more severe disease form); Thrombophilia 7 due to antithrombin III deficiency #613118)
- PROC (protein C, inactivator of coagulation factors Va and VIIIa): green, (both monoallelic and biallelic; Thrombophilia 3 due to protein C deficiency MIM#176860; Thrombophilia 3 due to protein C deficiency MIM#612304)
- HPS1 (HPS1 biogenesis of lysosomal organelles complex 3 subunit 1): green, (biallelic; Hermansky-Pudlak syndrome 1, MIM# 203300; MONDO:0008748) PMID:9497254
- KLKB1 (kallikrein B1): green, (biallelic; Fletcher factor (prekallikrein) deficiency, MIM# 612423) PMID:15461630 PMID:33073460
- GBA1 (glucosylceramidase beta 1): green, (biallelic; Gaucher disease)
- TGFBR1 (transforming growth factor beta receptor 1): green, (monoallelic; Loeys-Dietz syndrome 1, MIM# 609192)
- NOTCH1 (notch receptor 1): green, (monoallelic; Aortic aneurysm) PMID:16729972 PMID:26820064
- BLOC1S6 (biogenesis of lysosomal organelles complex 1 subunit 6): green, (biallelic; Hermansky-pudlak syndrome 9, MIM#	614171) PMID:32245340 PMID:33543539
- PLAT (plasminogen activator, tissue type): red, (monoallelic; Thrombophilia, familial, due to decreased release of tissue plasminogen activator  MONDO:0012872)
- ENG (endoglin): green, (monoallelic; Telangiectasia, hereditary hemorrhagic, type 1, MIM#	187300)
- KDSR (3-ketodihydrosphingosine reductase): green, (biallelic; Erythrokeratodermia variabilis et progressiva 4, MIM#	617526; severe thrombocytopaenia) PMID:28774589 PMID:30467204
- GP9 (glycoprotein IX platelet): green, (biallelic; Bernard-Soulier syndrome, type C, MIM# 231200) PMID:8049428 PMID:33553065
- F13B (coagulation factor XIII B chain): green, (biallelic; Factor XIIIB deficiency, MIM#613235) PMID:20331752 PMID:26247044
- FERMT3 (FERM domain containing kindlin 3): green, (biallelic; Leukocyte adhesion deficiency, type III, MIM#	612840)
- C3 (complement C3): green, (monoallelic; {Hemolytic uremic syndrome, atypical, susceptibility to, 5}, MIM#	612925)
- ITGB3 (integrin subunit beta 3): green, (both monoallelic and biallelic; Bleeding disorder, platelet-type, 24, MIM#619271; MONDO:0008552) PMID:18065693 PMID:19336737
- HOXA11 (homeobox A11): amber, (monoallelic; Radioulnar synostosis with amegakaryocytic thrombocytopenia 1, MM#	605432) PMID:11101832 PMID:16765069
- KIF15 (kinesin family member 15): red, (biallelic; Braddock-Carey syndrome 2 - MIM#619981) PMID:28150392
- RUNX1 (RUNX family transcription factor 1): green, (monoallelic; Platelet disorder, familial, with associated myeloid malignancy, MIM#	601399) PMID:10508512
- GNE (glucosamine (UDP-N-acetyl)-2-epimerase/N-acetylmannosamine kinase): green, (biallelic; Thrombocytopenia 12 with or without myopathy, MIM#620757) PMID:30171045 PMID:32505938
- CBS (cystathionine beta-synthase): green, (biallelic; Thrombosis, hyperhomocysteinemic, MIM# 236200; Homocystinuria, B6-responsive and nonresponsive types, MIM# 236200) PMID:7506602 PMID:10338090
- RASGRP2 (RAS guanyl releasing protein 2): green, (biallelic; Bleeding disorder, platelet-type, 18, MIM#	615888) PMID:24958846 PMID:32609603
- ACTB (actin beta): green, (monoallelic; Thrombocytopenia 8, with dysmorphic features and developmental delay, MIM# 620475) PMID:30315159
- PLA2G4A (phospholipase A2 group IVA): green, (monoallelic; Gastrointestinal ulceration, recurrent, with dysfunctional platelets, MIM#	618372) PMID:18451993 PMID:25102815
- F8 (coagulation factor VIII): green, (x-linked; Haemophilia A, MIM# 306700; MONDO:0010602) PMID:2986011 PMID:3097553
- MAST2 (microtubule associated serine/threonine kinase 2): red, (monoallelic; Thrombophilia; venous thrombosis)
- MECOM (MDS1 and EVI1 complex locus): green, (monoallelic; Radioulnar synostosis with amegakaryocytic thrombocytopenia 2, MIM#	616738)
- FLNA (filamin A): green, (x-linked; Macrothrombocytopaenia) PMID:32299270
- COL3A1 (collagen type III alpha 1 chain): green, (monoallelic; Ehlers-Danlos syndrome, vascular type, MIM# 130050)
- MFAP5 (microfibril associated protein 5): amber, (monoallelic; Aortic aneurysm, familial thoracic MIM# 616166; MONDO:0014514) PMID:25434006 PMID:30763214
- CDC42 (cell division cycle 42): green, (monoallelic; Takenouchi-Kosaki syndrome, MIM#616737) PMID:29394990
- SERPINE1 (serpin family E member 1): green, (both monoallelic and biallelic (but biallelic mutations cause a more severe disease form); Plasminogen activator inhibitor-1 deficiency, MIM# 613329) PMID:9207454 PMID:15650551
- GALE (UDP-galactose-4-epimerase): green, (biallelic; Thrombocytopenia 12, syndromic, MIM#620776) PMID:30247636 PMID:34159722
- GP1BA (glycoprotein Ib platelet subunit alpha): green, (both monoallelic and biallelic; Bernard-Soulier syndrome, type A1 (recessive), (MIM#231200), AR (AR BSS); von Willebrand disease, platelet-type, (MIM#177820), AD (VWD)) PMID:24934643
- FGG (fibrinogen gamma chain): green, (biallelic; Afibrinogenaemia, congenital, MIM# 202400; Hypofibrinogenaemia, congenital, MIM# 202400) PMID:11001902 PMID:11001903
- KNG1 (kininogen 1): green, (biallelic; congenital high-molecular-weight kininogen deficiency, MONDO:0009234) PMID:36700498
- IKZF5 (IKAROS family zinc finger 5): green, (monoallelic; Thrombocytopaenia 7, MIM#619130) PMID:31217188
- PLAU (plasminogen activator, urokinase): green, (monoallelic; Quebec platelet disorder, MIM#	601709) PMID:20007542
- JAK2 (Janus kinase 2): green, (monoallelic; Thrombocythaemia 3, MIM# 614521) PMID:22397670 PMID:35129130
- F7 (coagulation factor VII): green, (biallelic; Factor VII deficiency, MIM# 227500; MONDO:0009211) PMID:12181036
- GGCX (gamma-glutamyl carboxylase): green, (biallelic; Vitamin K-dependent clotting factors, combined deficiency of, 1, MIM#	277450) PMID:32785662 PMID:30531603
- STAB2 (stabilin 2): red, (monoallelic; Chronic thromboembolic pulmonary hypertension MONDO:0013024, STAB2-related) PMID:40726512
- MYH11 (myosin heavy chain 11): green, (monoallelic; Aortic aneurysm, familial thoracic 4, MIM# 132900)
- TPM4 (tropomyosin 4): green, (monoallelic; Bleeding disorder, platelet-type, 25, MIM# 620486) PMID:28134622 PMID:31249973
- GFI1B (growth factor independent 1B transcriptional repressor): green, (both monoallelic and biallelic; Bleeding disorder, platelet-type, 17 MIM#187900) PMID:24325358 PMID:23927492
- EPHB2 (EPH receptor B2): amber, (biallelic; Bleeding disorder, platelet-type, 22, MIM#	618462) PMID:30213874 PMID:25370417
- COL5A1 (collagen type V alpha 1 chain): amber, (monoallelic; Ehlers-Danlos syndrome, classic type, MIM# 130000)
- CHST14 (carbohydrate sulfotransferase 14): green, (biallelic; Ehlers-Danlos syndrome, musculocontractural type 1, MIM#	601776)
- BLOC1S3 (biogenesis of lysosomal organelles complex 1 subunit 3): green, (biallelic; Hermansky-Pudlak syndrome 8, MIM# 614077; MONDO:0013560) PMID:16385460 PMID:22709368
- F9 (coagulation factor IX): green, (x-linked; Haemophilia B, MIM# 306900; MONDO:0010604) PMID:19846852 PMID:34015304
- RBM8A (RNA binding motif protein 8A): green, (biallelic; Thrombocytopenia-absent radius syndrome, MIM#	274000)
- VIPAS39 (VPS33B interacting protein, apical-basolateral polarity regulator, spe-39 homolog): green, (biallelic; Arthrogryposis, renal dysfunction, and cholestasis 2, MIM#	613404)
- SERPIND1 (serpin family D member 1): green, (monoallelic; heparin cofactor 2 deficiency, MONDO:0012876; Thrombophilia 10 due to heparin cofactor II deficiency, MIM#612356) PMID:8902986 PMID:15337701
- CYCS (cytochrome c, somatic): green, (monoallelic; Thrombocytopenia 4, MIM#	612004) PMID:24326104 PMID:18345000
- TLN1 (talin 1): amber, (monoallelic; thrombocytopenia, MONDO:0002049, TLN1-related) PMID:35861643 PMID:40960860
- SMAD3 (SMAD family member 3): green, (monoallelic; Loeys-Dietz syndrome 3, MIM# 613795)
- ABCG8 (ATP binding cassette subfamily G member 8): green, (biallelic; Sitosterolemia 1, MIM#	210250) PMID:32546081 PMID:23556150
- BLOC1S5 (biogenesis of lysosomal organelles complex 1 subunit 5): green, (biallelic; Hermansky Pudlak syndrome type 11, MIM#619172)
- LYST (lysosomal trafficking regulator): green, (biallelic; Chediak-Higashi syndrome, MIM#	214500)
- CFI (complement factor I): green, (monoallelic; {Haemolytic uremic syndrome, atypical, susceptibility to, 3}, MIM#	612923)
- HPS3 (HPS3 biogenesis of lysosomal organelles complex 2 subunit 1): green, (biallelic; Hermansky-Pudlak syndrome 3, MIM# 614072; MONDO:0013555) PMID:11455388 PMID:31880485
- VPS33B (VPS33B late endosome and lysosome associated): green, (biallelic; Arthrogryposis, renal dysfunction, and cholestasis 1, MIM#	208085) PMID:26399659 PMID:16896922
- F13A1 (coagulation factor XIII A chain): green, (biallelic; Factor XIIIA deficiency, MIM# 613225; MONDO:0013187) PMID:1644910 PMID:7727776
- ACVRL1 (activin A receptor like type 1): green, (monoallelic; Telangiectasia, hereditary hemorrhagic, type 2, MIM#	600376)
- ANO6 (anoctamin 6): green, (biallelic; Scott syndrome, MIM# 262890; MONDO:0009885) PMID:21107324 PMID:11895776
- MYH9 (myosin heavy chain 9): green, (monoallelic; Macrothrombocytopenia and granulocyte inclusions with or without nephritis or sensorineural hearing loss, MIM#	155100)
- F5 (coagulation factor V): green, (both monoallelic and biallelic; Factor V deficiency, MIM# 227400; MONDO:0009210)
- FGB (fibrinogen beta chain): green, (both monoallelic and biallelic (but biallelic mutations cause a more severe disease form); Afibrinogenaemia, congenital, MIM# 202400; Hypofibrinogenaemia, congenital, MIM# 202400) PMID:12393540 PMID:16195396
- MCFD2 (multiple coagulation factor deficiency 2, ER cargo receptor complex subunit): green, (biallelic; Factor V and factor VIII, combined deficiency of, MIM# 613625; MONDO:0013331) PMID:12717434 PMID:16304051
- THBD (thrombomodulin): green, (monoallelic; Thrombophilia 12 due to thrombomodulin defect, MIM# 614486) PMID:39841007 PMID:34474479
- PRKACG (protein kinase cAMP-activated catalytic subunit gamma): red, (biallelic; Bleeding disorder, platelet-type, 19, MIM# 616176) PMID:25061177 PMID:30819905
- MPI (mannose phosphate isomerase): green, (biallelic; Congenital disorder of glycosylation, type Ib, MIM# 602579; MPI-CDG MONDO:0011257) PMID:12414827 PMID:9585601
- MPIG6B (megakaryocyte and platelet inhibitory receptor G6b): green, (biallelic; Thrombocytopenia, anemia, and myelofibrosis, MIM#	617441) PMID:31276734 PMID:29898956
- APOLD1 (apolipoprotein L domain containing 1): amber, (monoallelic; Bleeding disorder, vascular-type (MIM#620715)) PMID:35638551
- MPL (MPL proto-oncogene, thrombopoietin receptor): green, (biallelic; Thrombocytopenia, congenital amegakaryocytic, MIM#	604498) PMID:11133753
- NBEAL2 (neurobeachin like 2): green, (biallelic; Gray platelet syndrome, MIM#	139090) PMID:21765412 PMID:21765411
- PLG (plasminogen): amber, (both monoallelic and biallelic; Plasminogen deficiency, type I; Dysplasminogenemia) PMID:35244080 PMID:27976734
- SERPINF2 (serpin family F member 2): green, (both monoallelic and biallelic; Alpha-2-plasmin inhibitor deficiency, MIM# 262850) PMID:2572590 PMID:10583218
- HPS4 (HPS4 biogenesis of lysosomal organelles complex 3 subunit 2): green, (biallelic; Hermansky-Pudlak syndrome 4, MIM# 614073; MONDO:0013556) PMID:11836498 PMID:12664304
- F2 (coagulation factor II, thrombin): green, (both monoallelic and biallelic; {Pregnancy loss, recurrent, susceptibility to, 2} 614390 AD; {Stroke, ischemic, susceptibility to} 601367 Mu) PMID:30297698
- TNXB (tenascin XB): green, (biallelic; Ehlers-Danlos syndrome, classic-like, 1, MIM#	606408)
- NFE2 (nuclear factor, erythroid 2): amber, (biallelic; thrombocytopenia MONDO:0002049, NFE2-related) PMID:31951293
- TGFBR2 (transforming growth factor beta receptor 2): green, (monoallelic; Loeys-Dietz syndrome 2, MIM# 610168)
- ADAMTS13 (ADAM metallopeptidase with thrombospondin type 1 motif 13): green, (biallelic; Thrombotic thrombocytopenic purpura, hereditary, MIM#	274150) PMID:11586351 PMID:30312976
- VWF (von Willebrand factor): green, (both monoallelic and biallelic; von Willebrand disease, type 1, MIM#193400; von Willebrand disease, types 2A, 2B, 2M, and 2N, MIM#613554)
- PRKG1 (protein kinase cGMP-dependent 1): green, (monoallelic; Aortic aneurysm, familial thoracic 8, MIM# 615436)
- ACTN1 (actinin alpha 1): green, (monoallelic; Bleeding disorder, platelet-type, 15, MIM#	615193) PMID:23434115
- WAS (WASP actin nucleation promoting factor): green, (x-linked; Wiskott-Aldrich syndrome, MIM#	301000; Thrombocytopenia, X-linked, MIM#	313900)
- HPS5 (HPS5 biogenesis of lysosomal organelles complex 2 subunit 2): green, (biallelic; Hermansky-Pudlak syndrome 5 (MIM#614074)) PMID:28296950 PMID:32725903
- F10 (coagulation factor X): green, (biallelic; Factor X deficiency, MIM# 227600; MONDO:0009212) PMID:2790181 PMID:2567188
- ACTA2 (actin alpha 2, smooth muscle): green, (monoallelic; Aortic aneurysm, familial thoracic 6, MIM# 611788)
- SKI (SKI proto-oncogene): green, (monoallelic; Shprintzen-Goldberg syndrome, MIM# 182212)
- DTNBP1 (dystrobrevin binding protein 1): green, (biallelic; Hermansky-Pudlak syndrome 7, MIM# 614076; MONDO:0013559) PMID:12923531 PMID:23364359

Panel: Bleeding and Platelet Disorders
This panel was developed and is maintained by VCGS. It contains genes associated with coagulation, platelet and blood vessel disorders that predispose to bleeding and to thrombosis.
Parent terms: is a Haematological disorders
